# YBX2 (Y-box binding protein 2)

Organism: Homo sapiens
Source: ChEA3 tissue library, liver
Content: genes co-expressed with the factor in samples of this tissue

Co-expressed genes (300):
H1-7, VCX3A, GPR88, RP11-510M2.8, SPATA31D1, RP11-1E11.1, SPATA31B1P, TEX13B, RP11-510M2.4, MTCYBP29, RP11-738O11.13, MTND4P4, RP11-589M2.1, HOMER2P1, BNIP3P34, RP13-492C18.2, RP11-775L16.1, CTC-457E21.10, DKKL1P1, VCX3B, MTND4P5, GM2AP2, TEX13C, RLN3, RTN4RL2,
RP11-1217F2.21, RARRES2P6, OR7H1P, RP11-655G22.2, DEFB116, RP11-548K12.13, DEFB115, RP11-1217F2.19, TAC3, PRSS45P, MTCO3P4, SPATA25, YJEFN3, CLCNKA, AC097499.2, PCSK4, VCX, RP11-1217F2.18, CHKB-CPT1B, C1QTNF12, CT47A12, MYO18B, SFPQP1, LSP1P3, KASH5,
FTLP12, ZNF768, NECAB3, PHLDB3, RP11-1217F2.22, DOCK3, VN1R87P, PERM1, CAPN12, CHTF18, ZDHHC11, TCF7L1, GS1-600G8.4, AC119403.1, SLC29A2, RARRES2P10, CA15P1, CCER2, ASIC3, SEZ6L2, SOAT2, DNASE1L2, MKRN4P, RP11-321E2.13, TBC1D29P,
GAB4, ARHGAP33, KRTAP20-4, WFIKKN1, RPS4Y2, RHBDL1, TEX13D, GPC5, GNAT1, RP11-305B6.1, RPS2P25, ERVW-2, CLK2, CCL3P1, U82695.5, SPOUT1, CCNE1, SCML2P1, SEMA6C, CGN, PRSS42P, GPS1, CTAG1B, MTND5P7, SCAP,
MYO18A, PPIL2, IQCF6, MTCYBP5, DCST2, CU104787.1, OR10D3, ZIC3, AC000095.9, ABCA4, RP11-261C10.8, PPFIA3, STRCP1, NRBP2, MYH1, RP11-353J17.3, SOX30, TLX1, ERF, LMTK3, PLA2G6, CEACAM19, PAWRP1, MST1, RAP2CP1,
GTF2IP13, EIF4BP1, SKIC2, CELSR3, PABPC1L, UBQLN4, RBM10, HDAC10, PLEKHG4, COL2A1, SMG5, DMAP1, ATXN7L2, OXER1, IGHVII-40-1, MAPK12, PRKCSH, CXXC1, JADE3, ZNF804A, HCN3, NAP1L4P2, BNIP3P31, LSM14B, GRIPAP1,
NXF2, IL6R, BRME1, GPR162, RP11-797H7.1, RP11-402P6.15, PRPF40B, GSTT2B, NFRKB, WDR6, TAF4, ASXL1, TEDC2, NINL, CC2D1A, PRSS46P, TOP3B, HOXB9, SPATA20, SMC1B, BCORL1, MOV10, ATXN3L, DOC2A, RP11-510I6.3,
BTG4, CRTC2, MOGS, OR8D1, KIFC2, REC114, VN1R21P, MTND5P6, CASKIN1, VCY, VCY1B, SPAG5, CH17-38B12.4, IGSF3, RP11-169L17.5, BRICD5, RAB17, PTPN23, PSMC1P10, WASH2P, RP11-113D6.9, AJM1, NQO1, CLPSL2, RAB11FIP4,
AXIN2, SYCE1, GPC3, STOX1, CNOT3, INTS11, EBF4, RRBP1, PACSIN3, EEF1A2, MEN1, LRRC24, BCAM, SH2B1, ESRP2, GTPBP6, GGA3, TULP3P1, ENPP7P9, NECTIN2, DENND4B, SPSB2, GUSBP12, TJAP1, TGIF2LY,
KLF15, DNAH1, RP11-514P8.6, QRICH2, CDX2, IL36G, NBPF11, OR56A4, CNN2P1, DUSP5P1, ISX, AC115115.4, JAG1, RP11-344N17.15, RP5-1187M17.10, HSD17B14, CABLES2, ANKRD23, CTAG1A, SH3GL1P3, MTND2P20, ARHGEF11, GGTLC5P, RNF207, FOXP4,
MAST2, PPEF1, FBLL1, SYNGR4, SLC7A10, MCF2L, RP5-1053E7.3, RGL3, CDK5RAP3, KRT8P28, AMDHD2, RNF208, PLEKHH1, TIMELESS, RP11-271K11.1, BCL9, NANOGP10, MUTYH, GGA1, IHH, TMEM94, TAS2R38, BAGE2, PLXNB1, BCAT2,
CLSTN3, MBD1, RARRES2P7, UNC93A, PIEZO2, APOL5, RP11-390F10.3, ZMYM3, DEFB117, GLYCTK, OR8B9P, UBA1, SLC26A11, ATG4B, HDAC6, PCYT2, NTN5, PPP6R2, TMPRSS9, ZNF335, STX3, CRELD1, RAD9A, SOCS7, BAGE5
